Organism: Mus musculus
Source: MSigDB 2026.2.Mm, Mammalian Phenotype Ontology

Members (52):
Adar, Ccdc50, Cgas, Ddx46, Ddx60, Dhx58, Flt3, Gpr183, Hcfc2, Hectd3, Ifi204, Ifnb1, Irf7, Irf9, Klra17, Lrrc55os, Lrrc8e, Lsm3, Marchf2, Marchf5, Mavs, Mmp9, Otud1, Pacsin1, Parp9,
Peli1, Pik3cd, Polg, Prf1, Rnf115, Rnf122, Rsad2, Siglech, Snrnp40, Sting1, Tlr7, Tmem106a, Tmem268, Trim13, Trim35, Trim38, Trim41, Trim65, Ube2s, Usp18, Usp20, Usp21, Usp49, Wwp2, Xaf1,
Zcchc3, Zdhhc1

Gene list: MP_ABNORMAL_CIRCULATING_INTERFERON_TYPE_I_LEVEL
anomaly in the amount in the blood of any of the cytokines that bind to the IFN-alpha receptor (IFNAR) complex, a heterodimer of IFNAR1 and IFNAR2 chains, and fulfill key functions in anti-viral immunity
Exact source: MP:0031706
